GO term: Golgi localization
Species: Bos taurus
Database: Gene Ontology annotations
Description: Any process in which the Golgi is transported to, and/or maintained in, a specific location within the cell.
Identifier: GO:0051645
Synonyms: establishment and maintenance of Golgi localization; Golgi apparatus localization; Golgi body localization; Golgi localisation
Parent terms: is a organelle localization
Child terms with annotated genes: establishment of Golgi localization (4); maintenance of Golgi location (2)
Aspect: biological process
Evidence codes: IBA biological aspect of ancestor; IEA electronic annotation

Genes annotated directly (2):
- ARCN1 (archain 1): involved in, IBA
- STK25 (serine/threonine kinase 25): involved in, IEA

Further genes annotated to more specific terms (5):
NHERF1, RIPOR1, TBCCD1, ARHGAP21, YWHAZ
